ESR2 (estrogen receptor 2) (part 4 of 4)
Homo sapiens, UniBind robust binding sites

Method: ChIP-seq peaks with a well-placed motif match, within 1000 bases of a transcription start site; from most of the collection's experiments

Genes with a site, most supported first, continued:
ENSG00000258881 NAGK AC007881.3 MCEE MPHOSPH10 ENSG00000289615 SPR NAT8 TPRKB TET3 AC073046.1 DCTN1 MRPL53 AUP1 HTRA2 LOC102724497 HK2 HK2-DT GAPDHP57 MRPL19 AC022210.2 KCMF1 ENSG00000290085 LINC01964 RETSAT
ELMOD3 SH2D6 AC062037.3 TMEM150A C2orf68 POLR1A PTCD3 IMMT AC009309.1 KDM3A KRCC1 IGKV1D-8 ENSG00000288960 ZNF514 DUSP2 STARD7 ENSG00000204685 ITPRIPL1 NCAPH KANSL3 CNNM3 ENSG00000289135 INPP4A MGAT4A TXNDC9
REV1 RPL31 AC016738.1 RNF149 MAP4K4 SLC9A2 MRPS9 MRPS9-AS2 TGFBRAP1 TSLIG2 ENSG00000272994 GCC2 LIMS1 RANBP2 SH3RF3 ENSG00000259863 MIR4266 MTLN BUB1 LOC105373554 BCL2L11 POLR1B CKAP2L PAX8 MIR1302-3
ENSG00000287165 WASH2P ACTR3 ACTR3-AS1 AC110769.2 LOC124907878 DDX18 TMEM37 ERCC3 AC068282.1 IWS1 POLR2D UGGT1 ENSG00000289982 AMER3 LOC124907890 CCNT2 ENSG00000224043 R3HDM1 UBXN4 DARS1 DARS1-AS1 RNA5SP105 QTMAN AC009951.5
LOC124900532 ENSG00000231079 RND3 ARL5A STAM2 AC079790.2 PKP4 CCDC148 MARCHF7 AC009961.1 RBMS1 MIR4785 COBLL1 AC019197.1 AC009495.3 STK39 MIR4774 SPC25 UBR3 GORASP2 CYBRD1 DYNC1I2 ITGA6 AC078883.2 PDK1
ENSG00000225205 ENSG00000289296 GPR155 ENSG00000226853 CHN1 ATF2 MIR933 AC096649.1 LINC01116 LINC01117 AC079305.1 ENSG00000213962 FKBP7 SESTD1 ZNF385B MIR1258 MIR4437 ENSG00000289389 ZNF804A LOC105373780 AC009315.1 ITGAV WDR75 ENSG00000288866 ASNSD1
ASDURF ENSG00000286165 PMS1 ORMDL1 AKAP19 MFSD6 NEMP2 NEMP2-DT NAB1 AC006460.2 MYO1B MYO1B-AS1 TMEFF2 SLC39A10 RN7SL820P PGAP1 SF3B1 MOB4 HSPD1 FTCDNL1 TYW5 MAIP1 SGO2 ORC2 ENSG00000183308
CFLAR CASP10 STRADB TRAK2 TMEM237 AC007279.2 FZD7 SUMO1 NOP58 ENSG00000289490 FAM117B RAPH1 ENSG00000225216 INO80D ENSG00000227946 NDUFS1 EEF1B2 ENSG00000277502 METTL21A FN1 ENSG00000230695 SMARCAL1 ENSG00000235042 TTLL4 STK16
GLB1L PTPRN DNPEP DNPEP-AS1 AC009955.4 EPHA4 AC079834.2 ENSG00000233868 WDFY1 ENSG00000286239 AGFG1 MIR5703 ENSG00000203387 TRIP12 FBXO36 SP140L CAB39 ITM2C AC017104.1 NUCLEOLIN ENSG00000275157 GIGYF2 NGEF AGAP1 ASB18
ENSG00000231546 MLPH ENSG00000289261 MIR6811 ENSG00000222449 LRRFIP1 UBE2F UBE2F-SCLY SCLY ILKAP ASB1 AC016999.1 ENSG00000286307 RNPEPL1 GPR35 AC093585.1 SEPTIN2 ATG4B THAP4 ZCCHC3 TBC1D20 CSNK2A1 ANGPT4 FKBP1A ENSG00000274322
MIR6869 NSFL1C LOC100289473 OXT ENSG00000274949 SLC23A2 LINC00654 GPCPD1 CRLS1 MCM8-AS1 MKKS BTBD3 OVOL2 AL160411.1 DTD1 NAA20 NKX2-2 ENSG00000289590 NAPB CST11 AL096677.2 SYNDIG1 APMAP AL035661.2 PYGB
NINL ENSG00000282870 HM13 BCL2L1 TPX2 ENSG00000289492 FOXS1 TTLL9 PDRG1 KIF3B ENSG00000287850 ENSG00000286311 AL133343.1 C20orf203 COMMD7 ENSG00000285382 MAPRE1 CHMP4B ZNF341-AS1 RALY RALY-AS1 DYNLRB1 MAP1LC3A NCOA6 MYH7B
GSS ENSG00000279253 ENSG00000235214 EIF6 GDF5 CEP250 SPAG4 RBM39 ENSG00000289872 PHF20 NORAD ENSG00000232406 RAB5IF MTCL2 SAMHD1 RBL1 AL136172.1 SRC AL109614.1 TTI1 RPRD1B TGM2 SNHG17 LPIN3 CHD6
L3MBTL1 JPH2 OSER1 OSER1-DT HNF4A R3HDML-AS1 ENSG00000226243 SERINC3 PKIG YWHAB AL008725.1 MATN4 NCOA5 SLC35H1 LOC124904917 TP53RK ENSG00000271784 LOC101927377 ENSG00000289329 RNU6-563P NCOA3 UBE2V1 CEBPB-AS1 ATP9A ZFP64
ZNF217 ENSG00000235415 RNU6-929P PMEPA1 NKILA RAB22A ENSG00000291067 VAPB ENSG00000225806 ZNF831 PIEZO1P1 LOC105372703 LSM14B PSMA7 MTG2 ENSG00000289537 RPS21 RPS21-DT AL357033.3 MRGBP OGFR-AS1 GID8 ENSG00000225978 HAR1B ENSG00000274915
LOC105372725 PPDPF PTK6 GMEB2 MHENCR RTEL1-TNFRSF6B RTEL1 ZBTB46 TCEA2 ENSG00000275945 APP-DT ENSG00000232855 RWDD2B USP16 AF129075.2 CCT8 TIAM1 ENSG00000238220 ENSG00000289939 TMEM50B ITSN1 CRYZL1 ATP5PO KCNE1 CLIC6
RUNX1-AS1 ENSG00000159216 MORC3 AP000692.2 CHAF1B TTC3 PIGP ETS2 PSMG1 HMGN1 ZBTB21 TFF2 WDR4 SUMO3 POFUT2 ENSG00000223768 LOC101928796 LSS MCM3AP-AS1 MCM3AP YBEY DIP2A ENSG00000289421 ENSG00000230481 SLC25A18
ENSG00000260924 ENSG00000289481 UFD1-AS1 C22orf39 TRMT2A RANBP1 ZDHHC8 KLHL22 SLC7A4 ENSG00000291240 UBE2L3 IGLVI-42 IGLV3-25 IGLJ4 IGLC4 DRICH1 SLC2A11 AP000350.5 LOC124905092 KIAA1671-AS1 ENSG00000230637 CRYBB2P1 ENSG00000231933 HPS4 SRRD
AL008638.3 AL008638.6 ENSG00000230051 AL050402.1 ENSG00000289489 CCDC117 XBP1 Z93930.2 GAS2L1 OSBP2 MORC2 TUG1 DRG1 EIF4ENIF1 AL096701.4 FBXO7 HMGXB4 TOM1 AL008635.1 ENSG00000287236 KCTD17 CYTH4 BAIAP2L2 ENSG00000228620 ENSG00000286144
GTPBP1 GRAP2 TMA7B SGSM3 SLC25A17 ST13 XPNPEP3 RBX1 RANGAP1 ZC3H7B PHETA2 SNORD13P1 POLDIP3 Z93241.1 RNU12 PACSIN2 PNPLA5 AL031595.3 LINC00207 LOC730668 ENSG00000241990 CERK TRCR1 LOC124905143 ALG12
CRELD2 MOV10L1 AL022328.3 MAPK11 PLXNB2 CR559946.2 LMF2 SCO2 CHKB CHKB-DT MAPK8IP2 TRNT1 CRBN ENSG00000224082 ARL8B EDEM1 AC026202.3 LMCD1 ENSG00000227110 CPNE9 JAGN1 PRRT3-AS1 EMC3 ENSG00000291224 AC022007.1
VHL TATDN2 ENSG00000272410 ENSG00000289763 SEC13 ATG7 VGLL4 TIMP4 TSEN2 IQSEC1 NUP210 SLC6A6 CCDC174 RBSN ENSG00000289750 SH3BP5 RNU6-454P EAF1 METTL6 TBC1D5 LOC105376975 RAB5A EFHB UBE2E2 UBE2E2-DT
ENSG00000223791 RPL15 NR1D2 THRB ENSG00000228791 MIR4442 NGLY1 SLC4A7 CMC1 STT3B GPD1L DYNC1LI1 GLB1 TMPPE FBXL2 LOC124909362 MLH1 EPM2AIP1 LRRFIP2 ENSG00000290046 GOLGA4-AS1 XYLB ACVR2B ACVR2B-AS1 SCN5A
SLC25A38 AC104850.2 RPSA EEF1GP3 TRAK1 KLHL40 POMGNT2 ENSG00000271192 ZNF502 EXOSC7 ZDHHC3 CDCP1 FYCO1 ENSG00000288717 LINC02009 KIF9 KLHL18 PTPN23 PTPN23-DT SMARCC1 DHX30 CDC25A ZNF589 CCDC51 TMA7
PFKFB4 IP6K2 SLC25A20 QRICH1 ENSG00000290315 USP19 LAMB2 ENSG00000270441 USP4 GPX1 DAG1 APEH INKA1 RBM5 LINC03143 HYAL1 HYAL2 RASSF1 RASSF1-AS1 HEMK1 MANF ENSG00000288988 RPL29 POC1A ENSG00000242849
ENSG00000173366 TWF2-DT STIMATE STIMATE-MUSTN1 SFMBT1 ENSG00000280417 DCP1A ACTR8 SELENOK ENSG00000289063 CACNA2D3 ERC2-IT1 TASOR ARHGEF3 AC097358.2 APPL1 HESX1 ARF4 ENSG00000272146 AC137936.1 ABHD6 SLC25A26 FOXP1 LOC105377155 AC112219.2
ENSG00000163602 MTCO3P47 PPP4R2 ENSG00000241022 VGLL3 LINC00506 CHMP2B ZNF654 LOC128031834 EPHA3 ARL13B PROS1 CLDND1 CLDND1-AS1 AC021660.4 CPOX ST3GAL6 ENSG00000239445 ENSG00000184220 TOMM70 LNP1 TFG TRMT10C ZBTB11 ZBTB11-AS1
NXPE3 NFKBIZ ALCAM BBX IFT57 LOC124900556 ENSG00000276763 RPSAP29 PHLDB2 AC117509.1 AC092468.1 RN7SL762P GOLGB1 ENSG00000288868 SLC49A4 HSPBAP1 PDIA5 SEC22A ADCY5 HACD2 ENSG00000239523 MYLK ITGB5 LOC124909426 CHCHD6
PLXNA1 GATA2 ENSG00000244300 H1-10 TMCC1 TMCC1-DT CDV3 TOPBP1 ENSG00000291042 SLC35G2 PIK3CB NMNAT3 RASA2 ATP1B3 RNF13 ENSG00000242791 LINC01998 ENSG00000278234 TSC22D2 SERP1 SELENOT SIAH2 ENSG00000244265 ENSG00000289005 MED12L
CCNL1 MFSD1 AC080013.5 IQCJ-SCHIP1 RNU7-136P AC131211.1 EIF5A2 AC061708.1 TNIK ENSG00000279673 NCEH1 AC108667.2 ECT2 PIK3CA PIK3CA-DT ZNF639 GNB4 TTC14 TTC14-DT AC084211.1 ATP11B ENSG00000240063 DCUN1D1 B3GNT5 SNHG33
YEATS2 ABCC5 EIF2B5 ENSG00000272721 ABCF3 VWA5B2 EIF4G1 FAM131A C3orf70 SENP2 TRA2B ETV5 DNAJB11 TBCCD1 EIF4A2 SNORD2 AC112907.3 MCF2L2P1 ENSG00000289971 RPL39L BCL6 BCL6-AS1 ENSG00000290021 ENSG00000224187 LPP
LPP-AS2 CCDC50 MB21D2 ENSG00000289385 ENSG00000232873 TMEM44 ENSG00000229334 TNK2 DYNLT2B TM4SF19-AS1 ENSG00000272741 PAK2 NCBP2 NCBP2AS2 MELTF DLG1 DLG1-AS1 BDH1 LRCH3 DRC9 LMLN PIGG PCGF3-AS1 TMEM175 GAK
DGKQ FGFRL1 AC019103.1 CTBP1-DT SLBP TACC3 TMEM129 MIR943 MXD4 TNIP2 NOP14 GRK4 HTT HTT-AS RGS12 LRPAP1 ENSG00000216560 TMEM128 ENSG00000289032 LYAR ZBTB49 EVC MRFAP1 MRFAP1L2 LINC02482
KIAA0232 TBC1D14 CFAP184 AC097381.3 HTRA3 ACOX3 TRMT44 SLC2A9 RAB28 NKX3-2 BOD1L1 MIR5091 CPEB2 CPEB2-DT ZBED11 ENSG00000288606 QDPR LAP3 NCAPG DCAF16 KCNIP4 SOD3 SEPSECS ENSG00000281501 LINC01258
KLF3 ENSG00000231160 PDS5A AC095057.2 RBM47 APBB2 LINC00682 TMEM33 ENSG00000249771 NFXL1 SLAIN2 FRYL OCIAD2 SNORA26 CHIC2 EXOC1 CEP135 AASDH ENSG00000269921 REST ENSG00000250384 GRSF1 G3BP2 USO1 NAAA
NUP54 ENSG00000286074 CCNI ENSG00000289496 ENSG00000289379 LOC101928893 BMP2K-DT RASGEF1B TMEM150C THAP9 THAP9-AS1 WDFY3 WDFY3-AS2 ENSG00000284968 KLHL8 PKD2 AC131944.1 ENSG00000289034 PPM1K PPM1K-DT PYURF PIGY PIGY-DT PDLIM5 TSPAN5
ENSG00000260641 METAP1 MTTP TRMT10A LAMTOR3 PPP3CA PPP3CA-DT ENSG00000251309 NFKB1 AF213884.3 ENSG00000246560 CISD2 CENPE SGMS2 HADH CYP2U1-AS1 OSTC ENSG00000288913 RNU6-119P PRSS12 GTF2IP12 ENSG00000291203 MAD2L1 ENSG00000250938 BBS7
BBS7-DT BLTP1 MFSD8 ABHD18 PGRMC2 JADE1 NDUFC1 NAA15 ENSG00000145391 AC112236.2 ENSG00000196951 NOAZFP LSM6 SLC10A7 ENSG00000288998 NR3C2 LRBA RPS3A MIR3140 MAP9 ENSG00000250622 GLRB TMEM144 RAPGEF2 DDX60
SH3RF1 ENSG00000289249 NEK1 GALNT7 SAP30 SAP30-DT FBXO8 CEP44 DCTD ING2 TRAPPC11 RWDD4 AC074194.1 CASP3 SLC25A4 SNX25 FAT1 CCDC127 ENSG00000248925 PDCD6 PDCD6-AHRR AHRR ENSG00000250645 EXOC3 ENSG00000221990
CEP72 ENSG00000249650 SLC12A7 CLPTM1L ENSG00000286388 LPCAT1 AC106799.1 ICE1 ICE1-DT LINC02226 MIR4458HG AC091965.1 SEMA5A SNHG18 CCT5 ATPSCKMT LINC02212 ENSG00000279450 TRIO GUSBP1 GOLPH3 ENSG00000272086 AC008766.1 RAI14 AC025754.1
RAD1 BRIX1 ENSG00000250886 NADK2 CPLANE1 CPLANE1-AS1 MIR3650 OSMR ENSG00000249740 AC008964.1 TTC33 PRKAA1 ENSG00000288911 RPL37 ANXA2R-AS1 MRPS30 MRPS30-DT ENSG00000278734 ITGA2 ITGA2-AS1 MOCS2 MOCS2-DT ARL15 ENSG00000288957 ENSG00000240535
LOC105378979 SETD9 SMIM15 ENSG00000251279 LINC03122 LINC03152 KIF2A ENSG00000288643 DIMT1 IPO11 ADAMTS6 TRAPPC13 SHLD3 NLN SGTB PIK3R1 AK6 RAD17 TAF9 MCCC2 PTCD2 MRPS27 TNPO1 FCHO2 ENSG00000272081
ARHGEF28 HEXB ENC1 NSA2 GFM2 ENSG00000271714 ENSG00000289639 ANKRD31 HMGCR AC008897.2 F2R ENSG00000225407 AGGF1 ENSG00000285000 ZBED3 ZBED3-AS1 PDE8B WDR41 AP3B1 LHFPL2 JMY SERINC5 ENSG00000288741 FAM151B FAM151B-DT
ZCCHC9 CKMT2-AS1 SSBP2 ATG10 XRCC4 TMEM167A COX7C CCNH ENSG00000285190 TMEM161B TMEM161B-DT POLR3G MBLAC2 ENSG00000249514 SLF1 KIAA0825 AC025766.1 ARSK SKIC3 GPR150 RHOBTB3 AC008840.1 ELL2 ERAP1 LNPEP
AC009126.1 RIOK2 AC008883.3 CHD1 LOC100289230 FBXL17 ENSG00000286503 AC008871.1 MAN2A1 ENSG00000224032 SNORA13 REEP5 YTHDC2 TRIM36 PGGT1B AC008494.3 CCDC112 ATG12 COMMD10 ENSG00000271918 DTWD2 DMXL1 ENSG00000249494 ZNF474 ENSG00000247311
SNX24 CEP120 GRAMD2B PHAX MARCHF3 PRRC1 ISOC1 FNIP1 ENSG00000273217 ENSG00000279584 ACSL6 MIR3936 ENSG00000197536 ENSG00000283782 IRF1 SEPTIN8 GDF9 UQCRQ HSPA4 AC113410.4 WSPAR C5orf15 VDAC1 AC008608.2 TCF7
PPP2CA MIR3661 ENSG00000270177 ENSG00000272772 CDKL3 UBE2B ENSG00000273345 RN7SL541P JADE2 CAMLG DDX46 AC008406.1 LINC02900 MACROH2A1 AC026691.1 TGFBI SMAD5 ENSG00000274934 ENSG00000275646 ENSG00000277524 HNRNPA0 MYOT FAM13B ENSG00000246323 BRD8
KIF20A CDC25C ENSG00000120709 CTNNA1 CTNNA1-AS1 DNAJC18 STING1 UBE2D2 AC113361.1 PSD2-AS1 CYSTM1 MIR6831 PCDHAC1 ENSG00000288095 ENSG00000228737 NDFIP1 ENSG00000225869 HMHB1 LARS1 RBM27 RBM27-POU4F3 AC116312.1 ABLIM3 CSNK1A1 ARHGEF37
HMGXB3 TIGD6 ARSI TCOF1 ENSG00000253852 MYOZ3 ENSG00000250309 RBM22 DCTN4 GM2A FAT2 SPARC MFAP3 FAM114A2 SAP30L SAP30L-AS1 MED7 ADAM19 RNF145 AC134043.2 UBLCP1 ENSG00000288764 MAT2B WWC1 LINC01366
ENSG00000288615 FBXW11 ENSG00000288799 ENSG00000253445 LOC105377730 ERGIC1 RPL26L1 RPL26L1-AS1 ATP6V0E1 CREBRF BNIP1 ENSG00000253172 CPLX2 CLTB FAF2 RNF44 CDHR2 UIMC1 NSD1 GRK6 PDLIM7 FAM193B ENSG00000272459 RMND5B HNRNPAB
ENSG00000289390 CLK4 ZNF354A ENSG00000285978 ZNF354C LOC107986494 RUFY1 HMGB3P22 RNF130 CNOT6 ENSG00000280161 ZFP62 AL357054.4 FOXQ1 FOXC1 GMDS-DT AL031768.1 SERPINB1 LINC01011 ENSG00000271361 ENSG00000288612 ENSG00000288840 SLC22A23 PRP4K AL138831.1
CDYL CDYL-AS1 RPP40 LYRM4-AS1 PPP1R3G RREB1 AL139095.5 SNRNP48 TXNDC5 EEF1E1 LOC105374910 ENSG00000265818 AL138885.2 AL138885.3 NEDD9 TMEM170B ENSG00000285639 JARID2 JARID2-AS1 DTNBP1 GMPR ENSG00000229931 RBM24 ENSG00000287559 ENSG00000288812
FAM8A1 ENSG00000286885 KIF13A NHLRC1 TPMT KDM1B DEK ENSG00000289981 ENSG00000225832 TDP2 ACOT13 LINC02828 GMNN SCGN ENSG00000290217 H3C2 H3C3 H2AC6 H2BC4 ENSG00000291336 H2BC5 H1-4 ENSG00000289117 ENSG00000291338 H2BC6
ENSG00000283064 BTN2A1 ABT1 ZNF322 VN1R11P ZNF184 AL021918.5 H2BC17 H2AC17 ZNF165 AL121944.1 ZSCAN16 ZKSCAN8 ZSCAN31 ENSG00000289467 ENSG00000290051 SCAND3 SCAND3-AS1 ENSG00000204709 HLA-F-AS1 ENSG00000227758 ENSG00000273340 AL645939.5 ENSG00000227262 HLA-K
HLA-A ENSG00000227766 PPP1R11 TRIM31 ENSG00000270604 GNL1 ABCF1 ENSG00000290047 C6orf136 NRM LINC00243 DDR1 ENSG00000275906 HCG27 AL662844.4 HLA-B ENSG00000271581 MICB MICB-DT DDX39B DDX39B-AS1 SNORD84 CSNK2B GPANK1 ENSG00000263020
LY6G5B ABHD16A MSH5 CLIC1 MSH5-SAPCD1 C2 EHMT2 FKBPL TAP2 ENSG00000250264 TAP1 PSMB9 AL645941.1 AL645941.3 MIR219A1 RING1 ENSG00000288751 VPS52 RPS18 B3GALT4 MIR6834 RGL2 CUTA ZBTB9 ENSG00000274259
LEMD2 LINC01016 ENSG00000288879 ILRUN ILRUN-AS1 BLTP3A TAF11 ZNF76 PPARD FANCE KCTD20 PXT1 SRSF3 CPNE5 PPIL1 GLO1 TREM1 LINC01276 ENSG00000124593 PRICKLE4 TOMM6 C6orf132 MRPS10 UBR2 CNPY3
ENSG00000287825 PPP2R5D PPP2R5D-DT RRP36 CUL9 DNPH1 ABCC10 YIPF3 POLR1C MRPS18A NFKBIE ENSG00000271857 CYP39A1 SLC25A27 ENSG00000225730 TNFRSF21 CENPQ MMUT ENSG00000289276 TRAM2 TRAM2-AS1 ENSG00000216775 LOC730101 CILK1 ENSG00000219163
SACK1B RAB23 PRIM2 ENSG00000289911 COL19A1 SDHAF4 CGAS MTO1 ENSG00000229862 SLC17A5 COX7A2 CDC50A TMEM30A-DT SENP6 PHIP AL356776.2 HMGN3 HMGN3-AS1 IBTK UBE3D PGM3 RWDD2A CYB5R4 NT5E SYNCRIP
ENSG00000271793 SNHG5 SNORD50B ENSG00000218698 UBE2J1 MMS22L MIR2113HG ENSG00000216378 POPDC1 POPDC1-AS1 ATG5 FOXO3 CDK19 AMD1 RPF2 ENSG00000236347 RWDD1 ENSG00000289304 FAM184A GJA1 HSF2 RNF217 RNF217-AS1 RNF146 CCN2
SLC18B1 PDE7B ARFGEF3 LOC124900217 REPS1 HIVEP2 ENSG00000232618 AIG1 FUCA2 GRM1 STXBP5-AS1 ENSG00000236591 ULBP2 RAET1K AL450344.1 FBXO5 SCAF8 EZR EZR-AS1 TCP1 SLC22A3 AL450345.1 ENSG00000112541 SFT2D1 LOC100289495
RNASET2 ENSG00000249141 AFDN LINC01558 ENSG00000237987 ENSG00000226445 WDR27 C6orf120 ENSG00000285733 AL354892.2 TBP PDCD2 LOC105375118 PRKAR1B-AS2 GET4 AC073957.1 GPER1 ZFAND2A ZFAND2A-DT MAD1L1 ENSG00000230914 BRAT1 LOC107986760 GNA12 AC073316.2
AP5Z1 RADIL WIPI2 ENSG00000188365 AC093620.1 FBXL18 ACTB RNF216 AIMP2 CYTH3 RAC1 GRID2IP C1GALT1 MIOS ENSG00000272894 RPA3 UMAD1 ENSG00000283549 ICA1 ENSG00000229970 ENSG00000244239 NXPH1 LOC105375148 SNX13 ENSG00000279048
HDAC9 CDCA7L KLHL7 ENSG00000230658 TRA2A CCDC126 GSDME NFE2L3 CBX3 HNRNPA2B1 ENSG00000286507 TAX1BP1 TAX1BP1-AS1 AC005162.2 ENSG00000225264 DPY19L2P3 MTURN LOC105375216 ZNRF2 CRHR2 AQP1 LOC107986782 AVL9 ENSG00000237004 KBTBD2
NT5C3A BBS9 ENSG00000228015 BMPER SEPTIN7 LOC124901617 EEPD1 ENSG00000225992 YAE1-DT YAE1 MPLKIP SUGCT LINC01450 INHBA ENSG00000290065 C7orf25 PSMA2 MRPL32 ENSG00000256646 POLM POLD2 GCK MYO1G CCM2 FASTKD4
SEPTIN7P2 ENSG00000291208 SYSRN IGFBP1 IGFBP3 AC073115.1 AC004869.2 HUS1 COBL EGFR AC099681.2 SUMF2 CHCHD2 ZNF680 ENSG00000286456 ZNF107 ZNF138 LOC441239 AC073210.3 ENSG00000239985 CCT6A3P CCT6P1 LINC03006 CCT6A2P VKORC1L1
KCTD7 ENSG00000284461 ENSG00000289015 RABGEF1 AC027644.3 GTF2IRD1P1 ENSG00000289177 MIR3914-1 MIR3914-2 POM121 NSUN5 ABHD11 METTL27 LIMK1 GTF2I ENSG00000242073 POM121C TMEM120A LINC03009 ENSG00000273341 PTPN12 PHTF2 TMEM60 MAGI2 MAGI2-AS3
GNAI1 CACNA2D1 RPL7P30 TMEM243 ABCB4 ADAM22 AC003991.1 ZNF804B ENSG00000105793 ENSG00000280440 AKAP9 GATAD1 TMBIM7P CASD1 PPP1R9A PPP1R9A-AS1 BRI3 BAIAP2L1 NPTX2 ENSG00000288889 SMURF1 KPNA7 ARPC1A ENSG00000284292 LOC105375421
PDAP1 BUD31 COPS6 TAF6 CNPY4 TRAPPC14 ZCWPW1 MEPCE EPHB4 UFSP1 AC254629.1 TRIM56 SERPINE1 VGF MOGAT3 ZNHIT1 FIS1 IFT22 PRKRIP1 ENSG00000290830 ORAI2 AC073517.1 PMPCB DNAJC2 ENSG00000235354
ENSG00000243352 ENSG00000228393 PUS7 RINT1 ATXN7L1 CCDC71L DUS4L COG5 DUS4L-BCAP29 BCAP29 AC004839.2 CBLL1 CBLL1-AS1 LAMB1 DOCK4 IFRD1 SAMTOR ENSG00000243243 CAPZA2 ENSG00000004866 ST7-OT4 ST7-AS1 ENSG00000273571 ENSG00000273596 ENSG00000277583
ENSG00000288635 LSM8 LINC02476 WNT16 AASS ENSG00000234418 WASL WASL-DT ENSG00000224897 GCC1 ARF5 IMPDH1 RNU7-54P METTL2B FLNC TNPO3 TPI1P2 KLHDC10 MEST ENSG00000277269 RPS14P10 LOC101928782 SLC35B4 AKR1B1 AC009542.1
ENSG00000290805 CNOT4 MTPN CREB3L2 TRIM24 ZC3HAV1 UBN2 FMC1 FMC1-LUC7L2 PARP12 MKRN1 MRPS33 AGK AGK-DT ENSG00000290605 TRBV7-2 TRBV10-1 PRSS3P1 PRSS2 TRBJ2-1 TRBJ2-2 TRBD2 ZYX FAM131B-AS2 MIR6892
ZNF786 ZNF212 ZNF777 SSPOP ZNF862 ATP6V0E2 ATP6V0E2-AS1 LRRC61 ENSG00000188707 NOS3 ABCF2 ABCF2-H2BK1 CHPF2 ENSG00000241456 KMT2C FABP5P3 XRCC2 ACTR3B ENSG00000289146 INSIG1 INSIG1-DT NOM1 UBE3C DNAJB6 ENSG00000285821
NCAPG2 MIR596 LOC105377779 PRAG1 AC087269.3 ENSG00000284717 MFHAS1 PPP1R3B ENSG00000248538 LOC105379230 TNKS LINC03022 AC104964.2 TDH-AS1 BLK ENSG00000289145 NAT2 LOC105379301 AC021613.1 ENSG00000280215 REEP4 SLC39A14 LOC105379321 TNFRSF10B CHILL1
SLC25A37 PBK LOC100130612 MIR4287 ELP3 EXTL3 EXTL3-AS1 SARAF AC044849.1 UBXN8 AC124067.1 LINC01605 RAB11FIP1 EIF4EBP1 DDHD2 AC084024.4 LINC03042 ENSG00000289104 SFRP1 GOLGA7 GPAT4 ENSG00000253133 ENSG00000271938 ENSG00000289603 VDAC3
RNF170 HOOK3 MIR4469 FNTA LINC00293 MTCYBP20 MTND6P20 CEBPD MCM4 PRKDC ENSG00000289275 ENSG00000253702 ATP6V1H TGS1 TMEM68 CHCHD7 PLAG1 RAB2A ENSG00000251396 YTHDF3 ENSG00000270673 VXN ARFGEF1 ARFGEF1-DT C8orf34-AS1
RNU7-102P SULF1 ENSG00000247570 TRAM1 LACTB2-AS1 RDH10 RPL7 RN7SL760P UBE2W ENSG00000258677 ENSG00000286113 HNF4G LINC01607 TPD52 AC009812.1 PAG1 AF121898.1 RIPK2 PARAIL ENSG00000254182 OTUD6B OTUD6B-AS1 RBM12B RBM12B-DT RBM12B-AS1
PDP1 MIR378D2HG RAD54B INTS8 TP53INP1 CFAP418 CFAP418-AS1 MTERF3 PTDSS1 ENSG00000253217 AP003472.2 ANKRD46 YWHAZ UBR5 FZD6 LOC105369147 LRP12 ENSG00000251003 NUDCD1 ENY2 MED30 DEPTOR ENSG00000245330 ENSG00000272502 HAS2-AS1
LINC02855 ENSG00000253819 ZHX2 ENSG00000272384 ATAD2 FAM91A1 TRIB1 LOC105375750 LRATD2 ENSG00000253438 PCAT2 ENSG00000278275 ENSG00000229140 AC103718.1 ENSG00000253720 LOC124902026 ADCY8 EFR3A ENSG00000225259 ST3GAL1 LOC124900268 COL22A1 TRAPPC9 CHRAC1 PTK2
DENND3-AS1 SLC45A4 ASTILCS AC025839.1 TSNARE1 THEM6 LNCOC1 SLURP2 LY6D AC083841.2 ENSG00000291308 GPIHBP1 GLI4 ZNF696 ENSG00000272172 RHPN1 RHPN1-AS1 ZC3H3 AC067930.8 AC067930.1 PYCR3 ENSG00000181135 SACK1H IQANK1 NRBP2
GRINA EXOSC4 AC109322.1 ENSG00000290230 CYC1 SHARPIN MAF1 HGH1 HSF1 BOP1 SCRT1 ADCK5 TONSL ZFTRAF1 KIFC2 SLC33A2 RECQL4 LRRC14 ARHGAP39 ZNF34 RPL8 MIR6850 ZNF7 DMRT2 SMARCA2
PDCD1LG2 BRD10 MIR4665 PES1P2 CNTLN PLIN2 DENND4C RPS6 AL391834.3 FOCAD FOCAD-AS1 TUSC1 EQTN ACO1 CHMP5 BAG1 DCAF12 UBAP1 NUDT2 KIF24 SPATA31G1 VCP STOML2 ATOSB MIR4667
CREB3 TLN1 TMEM8B HINT2 ENSG00000276730 RNF38 MELK AL512604.3 EBLN3P ZCCHC7 LOC105376034 POLR1E TOMM5 ENSG00000256966 TRMT10B EXOSC3 DCAF10 ALDH1B1 IGFBPL1 FAM240B PGM5P2 ENSG00000184523 AL512625.2 ENSG00000228522 TJP2
SMC5 ENSG00000268364 KLF9 ZFAND5 ENSG00000288865 ENSG00000202217 NMRK1 OSTF1 RFK PRUNE2 CEP78 ENSG00000289440 GOLM1 SPIN1 LOC124902204 SEMA4D AL158071.4 ENSG00000229694 LOC105379829 PTCH1 AL161729.1 ERCC6L2-AS1 ERCC6L2 ZNF367 AL133477.2
CDC14B TDRD7 AL512590.3 TSTD2 NCBP1 TBC1D2 SEC61B ALG2 STX17 ENSG00000255145 ERP44 INVS ENSG00000231697 TEX10 ZNF189 MRPL50 NIPSNAP3A ABCA1 AL359182.1 FSD1L ENSG00000234323 AL512649.2 ZNF462 CTNNAL1 PTPN3
DNAJC25 DNAJC25-GNG10 LRRC37A5P GNG10 SUSD1 ENSG00000225513 SNX30 SNX30-DT ZNF883 ENSG00000291094 SLC31A2 FKBP15 SLC31A1 POLE3 C9orf43 RGS3 ZNF618 AKNA TRIM32 ASTN2 CDK5RAP2 MEGF9 FBXW2 B3GALT9 C5
CNTRL NDUFA8 MORN5 PDCL ZBTB26 RABGAP1 ENSG00000286718 MIR7150 DENND1A NR6A1 ENSG00000236643 ENSG00000289285 PPP6C MAPKAP1 STXBP1 TOR2A AL162586.2 CDK9 MIR3960 MIR2861 MIR4672 DPM2 EEIG1 NAIF1 SLC25A25
DNM1 ODF2 SPTAN1 LOC101929270 ENSG00000234705 PKN3 ZER1 SPOUT1 LRRC8A KYAT1 SH3GLB2 CRAT NTMT1 ASB6 GPR107 ENSG00000289226 ABL1 LOC128092248 NUP214 RAPGEF1 NTNG2 AK8 SPACA9 GTF3C5 SURF6
SURF1 SURF2 WDR5 ENSG00000273249 RNU6ATAC RXRA MIR4669 OLFM1 PPP1R26 MRPS2 PIERCE1 SOHLH1 QSOX2 DNLZ SNAPC4 EGFL7 AGPAT2 DIPK1B SNHG7 MAMDC4 EDF1 ENSG00000198454 LCNL1 UAP1L1 RNF224
TOR4A DPH7 ZMYND19 AKAP17A CD99P1 MIR6089 LINC03112 PRKX STS PUDP MIR4767 ENSG00000285679 ANOS1 ENSG00000231619 HMGN1P33 AP1S2 ENSG00000289237 RPS6KA3 BX088723.1 SMS SAT1 SAT1-DT LOC127933115 EIF2S3 MAGEB2
DYNLT3 ENSG00000289068 USP9X DDX3X MAOA ENSG00000231566 JADE3 ZNF630 AC244636.3 FTSJ1 SUV39H1 OTUD5 ENSG00000288908 TFE3 PRICKLE3 RBM22P7 HSD17B10 AC233728.1 WNK3 MSN ENSG00000226820 OPHN1 YIPF6 ENSG00000289038 EFNB1
CXorf65 OGT SYTL4 ENSG00000228275 TCEAL3 ZCCHC18 RBM41 DNAAF6 NUP62CL ENSG00000289923 IRS4 AMMECR1 GNG5B LONRF3 PGRMC1 SLC25A43 SLC25A5-AS1 SEPTIN6 ENSG00000279601 RNF113A NDUFA1 RNA5SP513 AIFM1 AL139234.1 ENOX2
ENSG00000228450 SMIM10L2A MAP7D3 TMEM185A CD99L2 MIR452 ZNF185 ENSG00000260081 CCNQ DUSP9 ABCD1 ENSG00000232725 IDH3G SSR4 L1CAM AC245140.1 EMD G6PD CMC4 BRCC3 MTCP1 ENSG00000237801 DUX4L17
